# RP3-467N11.2

Organism: Homo sapiens
Source: miEAA, NPInter mature

microRNAs (9):
- hsa-miR-130a-3p
- hsa-miR-130b-3p
- hsa-miR-196b-3p
- hsa-miR-301a-3p
- hsa-miR-301b-3p
- hsa-miR-338-3p
- hsa-miR-3666
- hsa-miR-4295
- hsa-miR-454-3p
